arginine biosynthetic process (GO:0006526)
Mus musculus, miEAA, GO Annotations indirect mature

microRNAs (4):
mmu-miR-470-5p mmu-miR-411-3p mmu-miR-127-5p mmu-miR-22-3p
